Organism: Homo sapiens
Source: Harmonizome dataset Kinase Library Tyrosine Kinome Atlas
Set type: kinase
Association: substrate-kinase associations from high-thorughput and low-thoroughput phosphoproteomics data
Measurement: protein expression by mass spectrometry

Genes (100):
- PTPRB (protein tyrosine phosphatase receptor type B)
- RABL6 (RAB, member RAS oncogene family like 6)
- RABGAP1L (RAB GTPase activating protein 1 like)
- FHIT (fragile histidine triad diadenosine triphosphatase)
- IFITM2 (interferon induced transmembrane protein 2)
- SRCIN1 (SRC kinase signaling inhibitor 1)
- SIPA1L1 (signal induced proliferation associated 1 like 1)
- SLC39A3 (solute carrier family 39 member 3)
- FKBP6 (FKBP prolyl isomerase family member 6 (inactive))
- KLC3 (kinesin light chain 3)
- ZNF598 (zinc finger protein 598, E3 ubiquitin ligase)
- CEP89 (centrosomal protein 89)
- N4BP3 (NEDD4 binding protein 3)
- GTF2E1 (general transcription factor IIE subunit 1)
- MCEMP1 (mast cell expressed membrane protein 1)
- PSME3IP1 (proteasome activator subunit 3 interacting protein 1)
- SH2D1B (SH2 domain containing 1B)
- PTPRA (protein tyrosine phosphatase receptor type A)
- ARHGAP35 (Rho GTPase activating protein 35)
- TWF1 (twinfilin actin binding protein 1)
- LCP2 (lymphocyte cytosolic protein 2)
- KCNN1 (potassium calcium-activated channel subfamily N member 1)
- CAPN2 (calpain 2)
- THEMIS2 (thymocyte selection associated family member 2)
- DAPP1 (dual adaptor of phosphotyrosine and 3-phosphoinositides 1)
- PRRC2B (proline rich coiled-coil 2B)
- ARHGEF40 (Rho guanine nucleotide exchange factor 40)
- LST1 (leukocyte specific transcript 1)
- ARRDC3 (arrestin domain containing 3)
- RPL8 (ribosomal protein L8)
- CENPE (centromere protein E)
- MAGED2 (MAGE family member D2)
- LAX1 (lymphocyte transmembrane adaptor 1)
- LOC102725035 (leukocyte immunoglobulin-like receptor subfamily B member 3)
- PTPRE (protein tyrosine phosphatase receptor type E)
- ZCCHC3 (zinc finger CCHC-type containing 3)
- PSMC3 (proteasome 26S subunit, ATPase 3)
- TGOLN2 (trans-golgi network protein 2)
- PI4K2A (phosphatidylinositol 4-kinase type 2 alpha)
- RPL36AL (ribosomal protein L36a like)
- ARHGAP5 (Rho GTPase activating protein 5)
- CTNND2 (catenin delta 2)
- C9orf78 (chromosome 9 open reading frame 78)
- PRRG1 (proline rich and Gla domain 1)
- GCSAML (germinal center associated signaling and motility like)
- GREB1 (growth regulating estrogen receptor binding 1)
- CEACAM3 (CEA cell adhesion molecule 3)
- CMPK1 (cytidine/uridine monophosphate kinase 1)
- STING1 (stimulator of interferon response cGAMP interactor 1)
- RAC1 (Rac family small GTPase 1)
- PLD1 (phospholipase D1)
- CENPF (centromere protein F)
- LILRB2 (leukocyte immunoglobulin like receptor B2)
- ZSCAN25 (zinc finger and SCAN domain containing 25)
- LSM14B (LSM family member 14B)
- MCC (MCC regulator of Wnt signaling pathway)
- COPB2 (coat protein complex I subunit beta 2)
- DYNC1LI2 (dynein cytoplasmic 1 light intermediate chain 2)
- TAMALIN (trafficking regulator and scaffold protein tamalin)
- LRBA (LPS responsive beige-like anchor protein)
- NFYA (nuclear transcription factor Y subunit alpha)
- PGM1 (phosphoglucomutase 1)
- CNOT9 (CCR4-NOT transcription complex subunit 9)
- PCYOX1 (prenylcysteine oxidase 1)
- IPO8 (importin 8)
- PSMB4 (proteasome 20S subunit beta 4)
- NAALADL2 (N-acetylated alpha-linked acidic dipeptidase like 2)
- DYNC1LI1 (dynein cytoplasmic 1 light intermediate chain 1)
- ARHGEF15 (Rho guanine nucleotide exchange factor 15)
- DOK2 (docking protein 2)
- PAG1 (phosphoprotein membrane anchor with glycosphingolipid microdomains 1)
- EPB41L5 (erythrocyte membrane protein band 4.1 like 5)
- KAT2B (lysine acetyltransferase 2B)
- LILRB1 (leukocyte immunoglobulin like receptor B1)
- YEATS2 (YEATS domain containing 2)
- RPS10-NUDT3 (RPS10-NUDT3 readthrough)
- RPS10 (ribosomal protein S10)
- ABRAXAS2 (abraxas 2, BRISC complex subunit)
- PLXDC2 (plexin domain containing 2)
- SCAF8 (SR-related CTD associated factor 8)
- UBASH3A (ubiquitin associated and SH3 domain containing A)
- SLCO3A1 (solute carrier organic anion transporter family member 3A1)
- JUN (Jun proto-oncogene, AP-1 transcription factor subunit)
- PARD6B (par-6 family cell polarity regulator beta)
- CDK5RAP2 (CDK5 regulatory subunit associated protein 2)
- STYK1 (STY kinase 1)
- ARHGEF16 (Rho guanine nucleotide exchange factor 16)
- PHLDB3 (pleckstrin homology like domain family B member 3)
- VPS28 (VPS28 subunit of ESCRT-I)
- RPL10A (ribosomal protein L10a)
- CLDN4 (claudin 4)
- UBE2E1 (ubiquitin conjugating enzyme E2 E1)
- UBE2E2 (ubiquitin conjugating enzyme E2 E2)
- UBE2E3 (ubiquitin conjugating enzyme E2 E3)
- SYNCRIP (synaptotagmin binding cytoplasmic RNA interacting protein)
- AFG2B (AAA ATPase AFG2B)
- NDUFB5 (NADH:ubiquinone oxidoreductase subunit B5)
- TRPV2 (transient receptor potential cation channel subfamily V member 2)
- ARHGAP30 (Rho GTPase activating protein 30)
- ABCC2 (ATP binding cassette subfamily C member 2)

Gene list: EPHB4
EPH receptor B4. Ephrin receptors and their ligands, the ephrins, mediate numerous developmental processes, particularly in the nervous system. Based on their structures and sequence relationships, ephrins are divided into the ephrin-A (EFNA) class, which are anchored to the membrane by a glycosylphosphatidylinositol linkage, and the ephrin-B (EFNB) class, which are transmembrane proteins. The Eph family of receptors are divided into 2 groups based on the similarity of their extracellular domain sequences and their affinities for binding ephrin-A and ephrin-B ligands. Ephrin receptors make up the largest subgroup of the receptor tyrosine kinase (RTK) family. The protein encoded by this gene binds to ephrin-B2 and plays an essential role in vascular development. [provided by RefSeq, Jul 2008] (NCBI Entrez Gene Database, 2050)
